Gene set: MEAF6
Species: Homo sapiens
Database: Enrichr library BioPlex 2017
Set type: proteins that physically interact with the named protein or belong to its complex
Resource: http://bioplex.hms.harvard.edu/

Genes (40):
BRD8, BRPF1, BRPF3, DAPK3, DMAP1, EP400, EPC1, EPC2, FOXR1, FOXR2, H2BC1, ING3, ING4, ING5, JADE1, JADE2, JADE3, JAZF1, KAT5, KAT6A, KAT6B, KAT7, KBTBD6, KIF23, KPNA6,
MAGEA1, MBTD1, MORF4L1, MORF4L2, MRGBP, MYCL, PLAC1, RUVBL1, RUVBL2, SESTD1, TPD52, TRRAP, USP7, VPS72, YEATS4
